# PARS OPERCULARIS VOLUME

Organism: Homo sapiens
Source: Enrichr library GWAS Catalog 2025
Set type: genes mapped to variants associated with a trait
Resource: https://www.ebi.ac.uk/gwas

Genes (9):
- ACTL6A (actin like 6A)
- ADCY2 (adenylate cyclase 2)
- CWF19L2 (CWF19 like cell cycle control factor 2)
- MTHFS (methenyltetrahydrofolate synthetase)
- SMAP1 (small ArfGAP 1)
- SPMIP11 (sperm microtubule inner protein 11)
- ST20-MTHFS (ST20-MTHFS readthrough)
- TRAPPC9 (trafficking protein particle complex subunit 9)
- ZNF773 (zinc finger protein 773)
